voltage-gated calcium channel activity
Canis lupus familiaris, Gene Ontology annotations

Enables the transmembrane transfer of a calcium ion by a voltage-gated channel. A voltage-gated channel is a channel whose open state is dependent on the voltage across the membrane in which it is embedded.

Identifier: GO:0005245
Synonyms: depolarization-activated voltage gated calcium channel activity; depolarization-activated voltage-gated calcium channel; depolarization-activated voltage-gated calcium channel activity; voltage gated calcium channel activity; voltage-dependent calcium channel activity; voltage-gated calcium ion channel activity
Parent terms: is a calcium channel activity; is a voltage-gated monoatomic cation channel activity
Child terms with annotated genes: high voltage-gated calcium channel activity (11); low voltage-gated calcium channel activity (3); voltage-gated calcium channel activity involved in cardiac muscle cell action potential (3); voltage-gated calcium channel activity involved in regulation of cytosolic calcium levels (4)
Aspect: molecular function
Evidence codes: IBA biological aspect of ancestor; IEA electronic annotation

Genes annotated directly (3):
- CACNG2 (calcium voltage-gated channel auxiliary subunit gamma 2): enables, IEA; IBA
- CACNA2D1 (calcium voltage-gated channel auxiliary subunit alpha2delta 1): contributes to, IEA | enables, IBA; IEA
- CACNG4 (calcium voltage-gated channel auxiliary subunit gamma 4): enables, IEA; IBA

Genes annotated directly: enables, IBA; IEA (12):
- CACHD1 (cache domain containing 1)
- CACNA2D3 (calcium voltage-gated channel auxiliary subunit alpha2delta 3)
- CACNA2D4 (calcium voltage-gated channel auxiliary subunit alpha2delta 4)
- CACNG3 (calcium voltage-gated channel auxiliary subunit gamma 3)
- CACNG7 (calcium voltage-gated channel auxiliary subunit gamma 7)
- CACNG8 (calcium voltage-gated channel auxiliary subunit gamma 8)
- CATSPER1 (cation channel sperm associated 1)
- CATSPER3 (cation channel sperm associated 3)
- CATSPER4 (cation channel sperm associated 4)
- PKD2 (polycystin 2, transient receptor potential cation channel)
- TMC1 (transmembrane channel like 1)
- TMC2 (transmembrane channel like 2)

Genes annotated directly: enables, IEA (22):
- CACNA1G (calcium voltage-gated channel subunit alpha1 G)
- CALHM1 (calcium homeostasis modulator 1)
- CACNB4 (calcium voltage-gated channel auxiliary subunit beta 4)
- GRM7 (glutamate metabotropic receptor 7)
- CACNG5 (calcium voltage-gated channel auxiliary subunit gamma 5)
- CACNB3 (calcium voltage-gated channel auxiliary subunit beta 3)
- CACNA1I (calcium voltage-gated channel subunit alpha1 I)
- CACNA1A (calcium voltage-gated channel subunit alpha1 A)
- CACNA1B (calcium voltage-gated channel subunit alpha1 B)
- TPCN2 (two pore segment channel 2)
- CACNA1S (calcium voltage-gated channel subunit alpha1 S)
- CACNA1C (calcium voltage-gated channel subunit alpha1 C)
- CATSPER2 (cation channel sperm associated 2)
- CACNA1F (calcium voltage-gated channel subunit alpha1 F)
- CACNG1 (calcium voltage-gated channel auxiliary subunit gamma 1)
- CACNA1D (calcium voltage-gated channel subunit alpha1 D)
- CACNA1E (calcium voltage-gated channel subunit alpha1 E)
- CACNA1H (calcium voltage-gated channel subunit alpha1 H)
- CACNA2D2 (calcium voltage-gated channel auxiliary subunit alpha2delta 2)
- CACNB2 (calcium voltage-gated channel auxiliary subunit beta 2)
- CACNB1 (calcium voltage-gated channel auxiliary subunit beta 1)
- RYR1 (ryanodine receptor 1)

Further genes annotated to more specific terms (1):
TSPOAP1
